Organism: Mus musculus
Source: Gene Ontology annotations
Aspect: cellular component
Evidence codes: IBA biological aspect of ancestor; ISO sequence orthology; ISS sequence or structural similarity

Genes annotated directly (2):
- Trmt11: part of, ISS; ISO
- Trmt112: part of, IBA

GO term: tRNA (m2G10) methyltransferase complex
A protein complex required for the methylation of the guanosine nucleotide at position 10 (m2G10) in tRNA. In S. cerevisiae, this complex consists of at least two subunits, Trm11p and Trm112p.
Identifier: GO:0043528
Parent terms: is a tRNA methyltransferase complex
